Renal carcinoma antigen NY-REN-64 (IRAK-4)
Therapeutic Target Database, clinical trial target

Gene: IRAK4
Synonyms: Interleukin-1 receptor-associated kinase 4; IRAK-4
Class: Kinase
EC number: EC 2.7.11.1
Function: Serine/threonine-protein kinase that plays a critical role in initiating innate immune response against foreign pathogens. Involved in Toll-like receptor (TLR) and IL-1R signaling pathways. Is rapidly recruited by MYD88 to the receptor-signaling complex upon TLR activation to form the Myddosome together with IRAK2. Phosphorylates initially IRAK1, thus stimulating the kinase activity and intensive autophosphorylation of IRAK1. Phosphorylates E3 ubiquitin ligases Pellino proteins (PELI1, PELI2 and PELI3) to promote pellino-mediated polyubiquitination of IRAK1. Then, the ubiquitin-binding domain of IKBKG/NEMO binds to polyubiquitinated IRAK1 bringing together the IRAK1-MAP3K7/TAK1-TRAF6 complex and the NEMO-IKKA-IKKB complex. In turn, MAP3K7/TAK1 activates IKKs (CHUK/IKKA and IKBKB/IKKB) leading to NF-kappa-B nuclear translocation and activation. Alternatively, phosphorylates TIRAP to promote its ubiquitination and subsequent degradation. Phosphorylates NCF1 and regulates NADPH oxidase activation after LPS stimulation suggesting a similar mechanism during microbial infections.

Drugs by highest clinical status
Phase 2: Zabedosertib; GS-5718
Phase 1: CA-4948 (inhibitor); SAR444656; BAY1834845 (inhibitor); AZD6793
Patented: Indazole amide derivative 2 (inhibitor); Amidopyrazole derivative 1 (inhibitor); Amidopyrazole derivative 3 (inhibitor); Indazole amide derivative 1 (inhibitor); Macrolactam derivative 3 (inhibitor); Amidopyrazole derivative 2 (inhibitor); Macrolactam derivative 1 (inhibitor); Diaminopyridine analog 5 (inhibitor); Amidopyrazole derivative 6 (inhibitor); Macrolactam derivative 2 (inhibitor); Macrolactam derivative 4 (inhibitor); Diaminopyridine analog 4 (inhibitor); Amidopyrazole derivative 4 (inhibitor); Amidopyrazole derivative 5 (inhibitor); Fused benzoheterocycle amide derivative 2 (inhibitor); Fused benzoheterocycle amide derivative 1 (inhibitor); Pyrazole N-1 aryl and heteroaryl derivative 1 (inhibitor); Pyrazolopyrimidine and thienopyrimidine amide derivative 1 (inhibitor); Pyrazolopyrimidine and thienopyrimidine amide derivative 2 (inhibitor); Indazoletriazolephenyl derivative 1 (inhibitor); Indazoletriazolephenyl derivative 2 (inhibitor)
Investigative: PF-05313261 (inhibitor); ND-2158 (inhibitor); IRAK4 inhibitor 4b (inhibitor); IRAK4 inhibitor rac-45 (inhibitor); ND-2110 (inhibitor); WO2012007375C1 (inhibitor); IRAK-1/4 inhibitor (inhibitor); WO2012007375C7  (inhibitor)
